Organism: Homo sapiens
Source: Harmonizome dataset NURSA Protein Complexes
Set type: protein complex
Association: protein-protein complex associations by identification of protein in complex recovered using IP-MS
Measurement: protein complex by immuno-precipitation followed by mass spectrometry

Genes (51):
- B2M (beta-2-microglobulin)
- BPIFA1 (BPI fold containing family A member 1)
- BPIFB1 (BPI fold containing family B member 1)
- BRAP (BRCA1 associated protein)
- CACNA2D2 (calcium voltage-gated channel auxiliary subunit alpha2delta 2)
- CCN2 (cellular communication network factor 2)
- CCNG1 (cyclin G1)
- CRAT (carnitine O-acetyltransferase)
- DCD (dermcidin)
- DDX17 (DEAD-box helicase 17)
- DMBT1 (deleted in malignant brain tumors 1)
- EIF3C (eukaryotic translation initiation factor 3 subunit C)
- F3 (coagulation factor III, tissue factor)
- FUBP1 (far upstream element binding protein 1)
- GCN1 (GCN1 activator of EIF2AK4)
- GOLGB1 (golgin B1)
- GRIP2 (glutamate receptor interacting protein 2)
- HDAC1 (histone deacetylase 1)
- HDAC2 (histone deacetylase 2)
- HECTD3 (HECT domain E3 ubiquitin protein ligase 3)
- HSP90AA1 (heat shock protein 90 alpha family class A member 1)
- HSPA1B (heat shock protein family A (Hsp70) member 1B)
- HSPA2 (heat shock protein family A (Hsp70) member 2)
- HSPA5 (heat shock protein family A (Hsp70) member 5)
- HSPA6 (heat shock protein family A (Hsp70) member 6)
- HSPA8 (heat shock protein family A (Hsp70) member 8)
- HSPD1 (heat shock protein family D (Hsp60) member 1)
- KDM1A (lysine demethylase 1A)
- LMNA (lamin A/C)
- LOC728317
- LTF (lactotransferrin)
- LYZ (lysozyme)
- MAPKBP1 (mitogen-activated protein kinase binding protein 1)
- OTOF (otoferlin)
- PDE3B (phosphodiesterase 3B)
- PRB3 (proline rich protein BstNI subfamily 3)
- PRR4 (proline rich 4)
- RABGGTA (Rab geranylgeranyltransferase subunit alpha)
- RAD51 (RAD51 recombinase)
- SEPTIN9 (septin 9)
- SERPINC1 (serpin family C member 1)
- SORBS3 (sorbin and SH3 domain containing 3)
- SPATA20 (spermatogenesis associated 20)
- SSRP1 (structure specific recognition protein 1)
- TUBB (tubulin beta class I)
- TUBB2A (tubulin beta 2A class IIa)
- VPS11 (VPS11 core subunit of CORVET and HOPS complexes)
- VPS13B (vacuolar protein sorting 13 homolog B)
- XRCC6 (X-ray repair cross complementing 6)
- ZG16 (zymogen granule protein 16)
- ZG16B (zymogen granule protein 16B)

Gene set: SC-32856 (RNF14)
